GO term: aldehyde oxidase activity
Species: Sus scrofa
Database: Gene Ontology annotations
Description: Catalysis of the reaction: an aldehyde + O2 + H2O = a carboxylate + H2O2 + H+.
Identifier: GO:0004031
Parent terms: is a oxidoreductase activity, acting on the aldehyde or oxo group of donors, oxygen as acceptor
Child terms with annotated genes: aryl-aldehyde oxidase activity (1)
Aspect: molecular function
Evidence codes: IBA biological aspect of ancestor; IEA electronic annotation

Genes annotated directly (3):
- AOX1 (aldehyde oxidase 1): enables, IBA; IEA
- AOX4 (aldehyde oxidase 4): enables, IEA; IBA
- AOX2 (aldehyde oxidase 2): enables, IEA; IBA
